GeneRIF Biological Term Annotations
Organism: Homo sapiens
Source: Harmonizome
Statements describing functions of genes distilled from biomedical publications

IDH1, IDH2 (dection)
AURKA, TP73 (serine235)
ACY1, ASAH2, NAAA, PGLYRP1 (amidase)
ADRB2, CASP8, CD9, CMA1, RIGI (mock)
ALDH1A1, B4GALNT1, MET, ST8SIA1 (gd2)
CNOT1, CNOT8 (not1)
APOL1, FLG, LCT, MEFV (ethiopian)
POLA1, PRIM2 (p180c)
CD4, DMBT1, SCD5 (scd4)
CLINT1, HIP1, HIP1R (enth)
AHSG, GJA1, ITGAM, MAPK3 (mannitol; A hexitol produced by a variety of organisms including bacteria, fungi, lichens and plants. (Chemical Entities of Biological Interest Ontology, CHEBI_29864))
KITLG, TYRP1 (blond)
ARG1, IGFBP3 (boronic)
RSPO1, SRY (hermaphroditism; An organism having both male and female sexual characteristics and organs.. A biological sex quality inhering in an organism or a population with both male and female sexual organs in one individual. (Experimental Factor Ontology, EFO_0001267))
MIR124-3, MIR146A, MIR155, MIR335 (mir3355p)
AR, PRPF6 (p102)
SLC22A2, SLC22A3, SLC47A1 (agmatine; A primary amino compound that has formula C5H14N4. (Chemical Entities of Biological Interest Ontology, CHEBI_17431))
CD34, EPOR, JAK2 (pjak2)
DRD2, ITGA6, PINK1 (tactile)
CDK6, MDM4, MIR191, MIR425, SATB1, USP10 (mir191)
BIRC5, CYP2D6, CYP3A4 (harmol)
CDC37, HSP90AA1, NFE2L2 (disassociation)
B4GALT1, CHST4, CLEC4G, LGALS3, MUC1 (disaccharide)
KLK5, KLK7, SPINK5 (scte)
ADCYAP1R1, CD46, FGF3, RELN, SIX1, VIPR1 (otic)
CD164, EGFR, IGHE, IL33, IL5 (grass)
SLC6A3, SLC6A4 (tropane)
CXCR4, GALT, UGT8 (cerebroside)
ABCA1, MMP3, PARK7, SNAI2 (glyoxal)
ENG, SOX18 (telangiectasis)
